Organism: Homo sapiens
Source: Enrichr library PhenGenI Association 2021
Set type: genes mapped to variants associated with a trait
Resource: https://www.ncbi.nlm.nih.gov/gap/phegeni

Genes (16):
- NRG1 (neuregulin 1)
- SMAD3 (SMAD family member 3)
- SLK (STE20 like kinase)
- TERT (telomerase reverse transcriptase)
- FOXE1 (forkhead box E1)
- PTCSC3 (papillary thyroid carcinoma susceptibility candidate 3)
- STN1 (STN1 subunit of CST complex)
- LRRC34 (leucine rich repeat containing 34)
- ILF2P2 (interleukin enhancer binding factor 2 pseudogene 2)
- LINC00609 (long independently transcribed non-coding RNA 609)
- PCNX2 (pecanex 2)
- DIRC3 (disrupted in renal carcinoma 3)
- KRT18P13 (keratin 18 pseudogene 13)
- TRMO (tRNA methyltransferase O)
- EPB41L4A (erythrocyte membrane protein band 4.1 like 4A)
- MBIP (MAP3K12 binding inhibitory protein 1)

Gene list: Thyroid Neoplasms
